Cephalophus spadix: curated Gene Ontology annotations
Source: UniProt-GOA
Evidence codes: ISS sequence or structural similarity

mitochondrial inner membrane (cellular component, GO:0005743)
- MT-CYB (Cytochrome b): located in, ISS
